Compounds and their targets, Probes & Drugs
Organism: Homo sapiens
Each line gives the genes, then the name.

CRBN (cellular pActivity 7.02) -> PD140966
CRBN (cellular pActivity 7.02); BRD4 (cellular pActivity 8.7) -> PD216571
CRBN (cellular pActivity 7.04) -> PD140986
CRBN (cellular pActivity 7.05) -> PD140977
CRBN (cellular pActivity 7.05) -> PD140985
CRBN (cellular pActivity 7.07); GSPT1 (cellular pActivity 7.07) -> PD215274
CRBN (cellular pActivity 7.1); DDB1 (cellular pActivity 7.1); BRD4 (cellular pActivity 8.59) -> PD216569
CRBN (cellular pActivity 7.1); IRAK4 (cellular pActivity 8.66) -> PD237913
CRBN (cellular pActivity 7.11) -> EM12-SO2Tr2
CRBN (cellular pActivity 7.11); WIZ (cellular pActivity 7.11) -> PD238288
CRBN (cellular pActivity 7.12); ITK (cellular pActivity 7.12) -> PD215882
CRBN (cellular pActivity 7.14) -> BJG-03-088
CRBN (cellular pActivity 7.14); CSNK1A1 (cellular pActivity 7.14) -> PD238368
CRBN (cellular pActivity 7.14); WIZ (cellular pActivity 7.14) -> dWIZ-2
CRBN (cellular pActivity 7.16) -> PD140982
CRBN (cellular pActivity 7.18) -> PD140988
CRBN (cellular pActivity 7.18) -> PD238664
CRBN (cellular pActivity 7.19); CSNK1A1 (cellular pActivity 7.19) -> PD238580
CRBN (cellular pActivity 7.21); FKBP1A (cellular pActivity 8.5) -> dTAG-51
CRBN (cellular pActivity 7.21); ITK (cellular pActivity 7.21) -> PD215851
CRBN (cellular pActivity 7.23) -> MI-389
CRBN (cellular pActivity 7.23) -> BJG-03-089
CRBN (cellular pActivity 7.24) -> PD238919
CRBN (cellular pActivity 7.24); BRD4 (cellular pActivity 5.09); BRD2 (cellular pActivity 6.78) -> PD172979
CRBN (cellular pActivity 7.24); DDB1 (cellular pActivity 7.24) -> PD216563
CRBN (cellular pActivity 7.26) -> EM12-SO2Im(4-CF3)
CRBN (cellular pActivity 7.26); DDB1 (cellular pActivity 7.26); BRD4 (cellular pActivity 8.72) -> PD216573
CRBN (cellular pActivity 7.27); BRD4 (cellular pActivity 7.68); DDB1 (cellular pActivity 7.27) -> PD216551
CRBN (cellular pActivity 7.27); BRD4 (cellular pActivity 7.78); DDB1 (cellular pActivity 7.14) -> PD216565
CRBN (cellular pActivity 7.28); DDB1 (cellular pActivity 7.28) -> PD216561
CRBN (cellular pActivity 7.3) -> PD140975
CRBN (cellular pActivity 7.3) -> EM12-SO2Pyr(3-CF3)
CRBN (cellular pActivity 7.31); BRD9 (cellular pActivity 7.44) -> PD141262
CRBN (cellular pActivity 7.31); KIT (cellular pActivity 9.26) -> MI-389
CRBN (cellular pActivity 7.32); GSPT1 (cellular pActivity 7.32) -> PD215269
CRBN (cellular pActivity 7.32); PDE6D (cellular pActivity 7.32) -> PD142084
CRBN (cellular pActivity 7.35) -> TD-158
CRBN (cellular pActivity 7.36) -> PD216584
CRBN (cellular pActivity 7.36) -> PD237906
CRBN (cellular pActivity 7.36) -> EM12-SO2Pyr(4-CF3)
